# syntaxin-1 binding

Organism: Mus musculus
Source: miEAA, miRPathDB GO Molecular function mature

microRNAs (1):
mmu-miR-3964
